microRNA set: Stat5b
Species: Mus musculus
Database: miEAA, TransmiR Transcription factors precursor

microRNAs (102):
mmu-let-7g, mmu-let-7k, mmu-mir-101a, mmu-mir-101c, mmu-mir-103-1, mmu-mir-103-2, mmu-mir-1192, mmu-mir-12180, mmu-mir-12181, mmu-mir-12186, mmu-mir-12196, mmu-mir-12197, mmu-mir-12201, mmu-mir-12205, mmu-mir-146b, mmu-mir-155, mmu-mir-15b, mmu-mir-16-2, mmu-mir-17, mmu-mir-18a, mmu-mir-1927, mmu-mir-1930, mmu-mir-1942, mmu-mir-199a-2, mmu-mir-19a,
mmu-mir-19b-1, mmu-mir-20a, mmu-mir-214, mmu-mir-21a, mmu-mir-22, mmu-mir-28a, mmu-mir-3068, mmu-mir-3075, mmu-mir-3083b, mmu-mir-3087, mmu-mir-3097, mmu-mir-30d, mmu-mir-3108, mmu-mir-3473c, mmu-mir-3473d, mmu-mir-3473f, mmu-mir-34b, mmu-mir-34c, mmu-mir-361, mmu-mir-378a, mmu-mir-5103, mmu-mir-5107, mmu-mir-511, mmu-mir-5114, mmu-mir-5123,
mmu-mir-5620, mmu-mir-6236, mmu-mir-6374, mmu-mir-6387, mmu-mir-6540, mmu-mir-664, mmu-mir-6896, mmu-mir-6900, mmu-mir-6921, mmu-mir-6922, mmu-mir-6927, mmu-mir-6928, mmu-mir-6936, mmu-mir-6939, mmu-mir-6943, mmu-mir-6946, mmu-mir-6963, mmu-mir-6973a, mmu-mir-6974, mmu-mir-698, mmu-mir-6989, mmu-mir-700, mmu-mir-7001, mmu-mir-7012, mmu-mir-7023,
mmu-mir-7031, mmu-mir-7039, mmu-mir-7050, mmu-mir-7062, mmu-mir-7064, mmu-mir-7068, mmu-mir-7081, mmu-mir-7084, mmu-mir-7086, mmu-mir-709, mmu-mir-7212, mmu-mir-7213, mmu-mir-7220, mmu-mir-7647, mmu-mir-7649, mmu-mir-7653, mmu-mir-7654, mmu-mir-7667, mmu-mir-7671, mmu-mir-7675, mmu-mir-7676-1, mmu-mir-7676-2, mmu-mir-7683, mmu-mir-877, mmu-mir-9-3,
mmu-mir-92a-1, mmu-mir-92b
